Relations of Homo sapiens OAZ3 in curated interaction databases, through Pathway Commons

OAZ3 interacts with ARL8B (IntAct/BioGRID) [PMID 28514442]; ASS1 (BioGRID) [PMID 33961781]; ATXN2 (BioGRID) [PMID 33961781]; AZIN1 (IntAct/BioGRID) [PMID 18062773, 25416956, 28514442, 31515488, 32296183, 33961781]; AZIN2 (IntAct/BioGRID) [PMID 25416956, 32296183]; BLZF1 (IntAct/BioGRID) [PMID 25416956, 31515488]; C1orf94 (IntAct/BioGRID) [PMID 25416956, 31515488]; CALHM4 (IntAct/BioGRID) [PMID 28514442, 33961781]; CAPG (BioGRID) [PMID 33961781]; CDSN (IntAct/BioGRID) [PMID 28514442]; CRYAB (IntAct/BioGRID) [PMID 28514442, 33961781]; DSG3 (IntAct/BioGRID) [PMID 28514442, 33961781]; DSG4 (IntAct/BioGRID) [PMID 28514442, 33961781]; DUSP14 (IntAct/BioGRID) [PMID 28514442, 33961781]; FABP4 (IntAct/BioGRID) [PMID 28514442, 33961781]; GGN (HPRD) [PMID 15642376]; HEPHL1 (IntAct/BioGRID) [PMID 28514442, 33961781]; IKZF3 (IntAct/BioGRID) [PMID 25416956]; IL1F10 (IntAct/BioGRID) [PMID 28514442, 33961781]; JUP (IntAct/BioGRID) [PMID 28514442, 33961781]; L3MBTL3 (IntAct/BioGRID) [PMID 25416956]; LRRC15 (IntAct/BioGRID) [PMID 28514442, 33961781]; LYG2 (IntAct/BioGRID) [PMID 28514442, 33961781]; LYPLA2 (IntAct/BioGRID) [PMID 28514442, 33961781]; ME1 (IntAct/BioGRID) [PMID 28514442].
OAZ3 interacts with OAZ1 (HPRD) [PMID 15355308]; ODC1 (IntAct/BioGRID) [PMID 18062773, 25416956, 28514442, 31515488, 32296183, 33961781]; PADI3 (IntAct/BioGRID) [PMID 28514442, 33961781]; PKP1 (BioGRID) [PMID 33961781]; PKP3 (IntAct/BioGRID) [PMID 28514442, 33961781]; POMC (IntAct/BioGRID) [PMID 32296183]; POU6F2 (IntAct/BioGRID) [PMID 32296183]; PRKD2 (BioGRID) [PMID 30652415]; REL (IntAct/BioGRID) [PMID 25416956, 32296183]; RGN (IntAct/BioGRID) [PMID 28514442, 33961781]; SELENBP1 (IntAct/BioGRID) [PMID 28514442, 33961781]; SMAD1 (BioGRID) [PMID 11438941]; TCHH (IntAct/BioGRID) [PMID 28514442, 33961781]; TEPSIN (IntAct/BioGRID) [PMID 32296183]; TRIM29 (IntAct/BioGRID) [PMID 28514442, 33961781]; ZBTB42 (IntAct/BioGRID) [PMID 32296183]; ZNF620 (IntAct/BioGRID) [PMID 32296183].